# GOBP_NEGATIVE_REGULATION_OF_ALCOHOL_BIOSYNTHETIC_PROCESS

Organism: Homo sapiens
Source: MSigDB 2026.2.Hs, GO biological process

negative regulation of alcohol biosynthetic process

Members (17):
BMP5, MIR548P, MIR342, MARCHF6, SCAP, ERLIN2, APOE, BMP2, MIR30C1, INSIG1, ERLIN1, CHLSN, DKK3, REST, PLEK, MIR185, MIR98

Exact source: GO:1902931
